age related macular degeneration 2
Danio rerio, Alliance of Genome Resources disease annotations

An age related macular degeneration conferred by variation in the ABCA4 gene on chromosome 1p22.

Identifier: DOID:0110015
Synonyms: age related maculopathy 2; ARMD2
Parent terms: is a age related macular degeneration
Evidence codes: IEA electronic annotation

Associated genes (2):
- abca4b (ATP binding cassette subfamily A member 4b): implicated via orthology, IEA based on ABCA4 (Hsa)
- abca4a (ATP binding cassette subfamily A member 4a): implicated via orthology, IEA based on ABCA4 (Hsa)
